ZNF841 (zinc finger protein 841)
Homo sapiens, ChEA3 tissue library, fibroblast

Content: genes co-expressed with the factor in samples of this tissue

Co-expressed genes (300):
ZFP30, ZNF699, AACSP1, RP11-73B8.2, ESCO2, MSH6, ZNF723, BNIP3P30, ZNF479, ZNF680P1, DHRS2, OR7E19P, SLC9A3P2, FOXN2, VN1R88P, LIFR, BNIP3P35, SFTA3, ZNF492, OR7H1P, ZNF733P, RNMT, OR2L13, MSH2, FTCD,
MARK2P11, AC004004.2, ZNF727, FRG2EP, ZNF542P, H1-2, C1QL4, UBTFL3, BNIP3P31, NKX2-1, ZNF714, SKP2, MIMS1, ZNF679, ZNF676, CCDC144NL, H1-4, ADARB1, ZNF730, THADA, BACH1, H2AC19, H2BC18, SMG1P1, ZNF98,
PRKCE, AC092664.1, ARFGEF2, THAP12P8, MEIOB, LRPPRC, DYRK1A, ZNF45, MCFD2, SMCHD1, PSG9, ZNF849P, ZNF607, WDR74, DIDO1, H2BC8, ZNF460, HLTF, ZNF729, NUP155, PCLO, ZNF431, H2BC27P, ZNF738, CH17-53B9.2,
RP11-561N12.2, MTRNR2L3, SLF2, MED13, ZNF736, H2AC11, BCHE, CEP192, MPP7, GOLGB1, ZNF543, ZNF417, MAPK9, RANBP2, ATM, ICE1, NRIP1, ZNF451, MRGBP, H2AC13, BRWD1, TAOK1, TRIO, KLHL11, CPLANE1,
POMK, ZNF221, LTN1, H3C8, H1-5, ZNF354C, RLIM, ZC3H11A, SPATA31C2, FIGNL1, GON4L, NCOA3, GOLGA3, H2BC5, RBM39, ZNF844, ZNF283, RP3-486D24.1, H3C10, TASOR, SUMO2P1, ZNF257, ITCH, PREPL, SMG1,
LONRF2P1, SRBD1, ZNF99, ZNF780B, USP37, SETX, SMG1P3, ERBIN, DNAH11, LMBRD2, PRELID3B, VPS13C, H3C12, H2BC12, TCFL5, OR2X1P, ACAP2, RP11-79L9.2, NDUFV3, PPP6R3, ZNF718, CLPTM1L, RGPD8, H3C3, TRPM7,
FBXO11, AC002310.11, ZNF345, RP1-34B20.21, ZFX, DST, IRGQ, RP11-359H18.2, RP11-10F11.3, H3C15, H3C14, CHD6, TEX19, RGPD5, SMAD5, AC013461.1, PPM1B, ZNF91, H2AC6, OGA, ZNF432, H2BC21, ERCC6L2, UBR1, ZNF274,
CRYBG3, OR4K7P, ZNF681, RP11-46A10.8, RSBN1L, H2AZ2, HAPSTR1, PLCG2, GAPVD1, CTD-3105H18.16, GNE, UBBP4, KMT2C, NPM1P5, ZNF566, H1-3, H2BC9, HELZ2, TTC3, TOR1AIP2, RALGAPA1, H2BC11, NF1, RBM15, DPPA4,
STAG3L5P, RBSN, ZNF726, DEK, ZNF788P, TEX46, ZNF850, ZFP82, PSG2, RP11-158D2.1, DCAF16, YES1, DDX6, UGCG, RP11-440D17.2, NUCKS1, MOB1A, ZNF329, HYCC2, ZNF587, KBTBD11-OT1, CTD-2561J22.2, APAF1, TBC1D12, VCPIP1,
RELL1, H3C7, ARHGEF10, SLFN11, MTRNR2L10, ZNF625, SAMD8, NPM1P21, ZNF354B, OR2L8, LNPEP, CEACAM22P, PURB, ZNF716, ZNF700, GID8, H2BC4, RHOBTB3, RP3-375P9.2, ZNF224, ANKRD36B, SFT2D2, TPI1P1, PDXK, NUFIP2,
OSBPL2, BIRC6, ZNF430, CCNT1, SOCS5, CTD-2245F17.3, ZNF808, NADK2, MGA, AKAP9, KNTC1, NKX2-8, PCNT, KCNE1, ZDBF2, SMAD2, HELZ, TMOD3, MDM2, PANK3, HNRNPA1P38, ZNF708, VN1R85P, AL109923.1, ZNF969P,
GTPBP10, CEP350, RP11-740C1.2, POLK, PHC3, UBE2SP1, PPP4R1, RPL21P11, ZBTB35, RNF169, RALGAPB, TOPBP1, BOD1L1, MPHOSPH9, RETREG3, WDR76, WASHC4, CDK13, DOCK2, ZC3HAV1L, NPM1P31, GK5, ZNF638, CENPC, FRYL
